Zhangixalus schlegelii: curated Gene Ontology annotations
Source: UniProt-GOA
Evidence codes: EXP inferred from experiment; IDA direct assay; ISS sequence or structural similarity; NAS non-traceable author statement

protein-containing complex binding (molecular function, GO:0044877)
- histh2b (Histone H2B): enables, ISS (has input NuA4 histone acetyltransferase complex)

defense response to Gram-negative bacterium (biological process, GO:0050829)
- histh2b: involved in, IDA PMID:14651982

defense response to Gram-positive bacterium (biological process, GO:0050830)
- histh2b: involved in, IDA PMID:14651982

chromosome (cellular component, GO:0005694)
- histh2b: located in, EXP PMID:14651982

extracellular region (cellular component, GO:0005576)
- histh2b: located in, IDA PMID:14651982

nucleosome (cellular component, GO:0000786)
- histh2b: part of, NAS PMID:14651982

nucleus (cellular component, GO:0005634)
- histh2b: located in, EXP PMID:14651982
